Gene set: UBB
Species: Homo sapiens
Database: Harmonizome dataset Hub Proteins Protein-Protein Interactions
Description: ubiquitin B. This gene encodes ubiquitin, one of the most conserved proteins known. Ubiquitin has a major role in targeting cellular proteins for degradation by the 26S proteosome. It is also involved in the maintenance of chromatin structure, the regulation of gene expression, and the stress response. Ubiquitin is synthesized as a precursor protein consisting of either polyubiquitin chains or a single ubiquitin moiety fused to an unrelated protein. This gene consists of three direct repeats of the ubiquitin coding sequence with no spacer sequence. Consequently, the protein is expressed as a polyubiquitin precursor with a final amino acid after the last repeat. An aberrant form of this protein has been detected in patients with Alzheimer's disease and Down syndrome. Pseudogenes of this gene are located on chromosomes 1, 2, 13, and 17. Alternative splicing results in multiple transcript variants. [provided by RefSeq, Aug 2013] (NCBI Entrez Gene Database, 7314)
Link: http://www.ncbi.nlm.nih.gov/gene/7314
Set type: hub protein
Association: protein-hub protein associations from aggregated protein-protein interaction data
Measurement: association by data aggregation

Genes (128):
UBE2N, PSMD4, RELB, TSG101, NTRK1, SYK, ELF4, MAP3K7, HLA-A, GGA1, UBXN7, OTUD7B, TNFRSF1A, ORC1, MAST2, ERBB2, PRKN, UBA1, PIN1, POLI, SFPQ, UBE2L3, RNF220, UBE2L6, ESR1,
MYO6, HSPA8, RELA, SNCA, TRAF2, CDC34, CDX2, NTRK2, CDC25A, NR3C1, NFKBIB, ITCH, NBR1, SQSTM1, LYN, HGS, FSHR, NEDD4, FSCN1, TAB2, MYBL2, FAN1, GRB2, ATXN3, MGMT,
RNF168, MAP3K1, IKBKG, FBXL20, HDAC9, DLG4, MYC, CDT1, RNF20, GRK2, SMURF1, ACTB, USP1, HDAC6, SNCAIP, H2AX, UBASH3B, MAPT, UCHL1, STUB1, PCNA, STAMBP, CDKN1B, RABGEF1, SMURF2,
WWP2, SH3KBP1, DAZAP2, CASP8, UBA7, SKP2, DUSP1, RNF11, TRIM37, SPART, DLGAP4, IRAK1, TGFBR1, IKBKB, MDM2, FAF2, WWOX, FANCD2, RNF43, RAD23A, MED10, EGFR, RAD23B, TNFRSF1B, ZNF385A,
UBB, TOM1, UCHL3, TRADD, SMAD4, MED29, NFKB2, TP53, RIPK3, CCDC50, CHEK1, JUN, MAP3K3, UBASH3A, USP7, MED9, TRAF1, ARRB1, ARRB2, RHOA, UBE2E3, BIRC2, TRAF6, CDC6, XIAP,
BRCA1, GGA3, EPS15
